GO term: amylin receptor activity
Species: Rattus norvegicus
Database: Gene Ontology annotations
Description: Combining with amylin to initiate a change in cell activity.
Identifier: GO:0097643
Parent terms: is a calcitonin family receptor activity
Aspect: molecular function
Evidence codes: ISO sequence orthology

Genes annotated directly (3):
- Calcr (calcitonin receptor): enables, ISO
- Ramp1 (receptor activity modifying protein 1): enables, ISO
- Ramp3 (receptor activity modifying protein 3): enables, ISO
